SLC26A11 (Homo sapiens): relations recorded in curated interaction databases

SLC26A11 interacts with C5AR2 (IntAct/BioGRID) [PMID 28298427]; CFTR (IntAct) [PMID 35156780]; DNAH6 (BioGRID) [PMID 35271311]; LAMP2 (BioGRID) [PMID 34079125]; LAMP3 (BioGRID) [PMID 34079125]; RAB2A (BioGRID) [PMID 34079125]; RNF123 (BioGRID) [PMID 29676528]; SMIM1 (IntAct/BioGRID) [PMID 32296183].